Organism: Mus musculus
Source: MSigDB 2026.2.Mm, GO biological process

Members (356):
Il13 Dctn1 Dync1i1 Bicd2 Lamp1 Borcs5 Mrgprb1 Ighm Bloc1s4 Bloc1s3 Ltv1 Nudc Cd300a Bloc1s5 Mrgprb2 Fcer1g Fes Borcs6 Gpsm1 Wasl Cbl Snap25 Clasp2 Stam Armc10
Apold1 Lin7c Ccdc186 Actr10 Tacc3 Dock7 Slc2a4 Ms4a2 Foxf1 Cdk5rap2 Adora3 Lmna Myo5b Eif6 Inppl1 Trim58 Slc18a2 Btk Spg11 Il13ra2 Zw10 Gata2 Atp9a Mapk8 Agtpbp1
Sdad1 Unc13a Stk11 Misp Syk Nmd3 Pdpk1 Nlgn1 Nlrp5 Rab17 Dlg1 Kif16b Pax6 Ndc80 Pdcd10 Wasf1 Smpd3 Mapt Ap3m2 Itgb1 Lrrk2 Snap23 Bloc1s6 Fcer1a Trak1
Hgs Cops5 P2rx7 Cfl1 Gja1 Ap3b2 Milr1 Pcm1 Pex14 Kifc1 Mos Myo19 Cln3 Kifbp Myo5a Bccip Rps15 Nop9 Ccdc66 Btbd8 Myh10 Cdc42bpa Gata1 Armcx6 Fhod1
Map6 Spry2 Pld2 Rac2 Dnm2 Armcx1 Bloc1s1 Cadps Prkcz Unc13d Cadps2 Ikbkg Scn11a Cdc42 Ap3m1 Ap3s2 Spire1 Nsfl1c Rasgrp1 Ctnnb1 Lin7a Gab2 Lmnb1 Steap3 Gnaq
Slit1 Tspan9 Copg1 Sdc1 Sapcd2 Bicd1 Syt11 Tsg101 Nherf1 Myh9 Hap1 Pkd1 Syt6 Kif1b Zbed3 Limk2 Pdcd6ip Tmem230 Kif1c Kif13a Hif1a Ska1 Pdzd11 Rab27a Dync1h1
Tspan4 Dnm1l Dynlt1b Cenpa Rab11b Snca Rasl2-9 Ndel1 Gnai1 Dynll1 Ran Rabgef1 Borcs8 Nefh Snapin Syne2 Rab3a Syne3 Ppfia2 Psen1 Sphk2 Chga Mad2l1 Enkd1 Bud23
Map1b Ezr Dctn2 Fgf10 Dnm1 Stk25 Trim9 Pkhd1 Arf1 Fmn2 Gpsm2 Fnbp1l Trim46 Hook3 a Borcs7 Hsbp1 Kat5 Tesk1 Il4ra Cnih2 Arhgap21 Cdk5 Prkn Fyco1
Agbl4 Ntn1 Ska2 Snf8 Rhot1 Cdh3 Syt4 Uchl1 Nusap1 Spdl1 Pla2g3 Myrip Tacc2 Bloc1s2 Kif1a Tle6 Picalm Crhr1 Nde1 Clasp1 Trak2 Ptk2 Cenpe Snx4 Ubxn2b
Kif5b Tac1 Mgarp Fgfr2 Hhex Spag5 Myo5c Lsg1 Armcx3 Stxbp2 Actn4 Gpr143 Ubb Hdac3 Chmp2a Armcx2 Cd84 Htt Nlrp4f Nup88 Mark1 Ap3b1 Sdc4 Ap1s2 Actr1a
Nr4a3 Ooep Shroom2 Syt10 Myo1c Ankfn1 Actr1b Kif28 Spast Stxbp3 Rab7 Rbm10 Myo7a Hmox1 Eipr1 Dnm3 Plk1 Vps4a Bicdl2 Npm1 Ywhaz Ripor1 Lin7b Kpnb1 D6Wsu163e
Map4 Baiap3 Spire2 Ap3d1 Sun2 Xpo1 Kifc2 Adora2b Mylk2 Nefl Spry1 Hdac6 Llgl1 Llgl2 Sybu Map2 Rab1a Fez1 Rab11a Synj1 Crocc Sun1 Mapre1 Tacc1 Clmn
Hps1 Mreg Ap3s1 Unc13b Kxd1 Unc13c Sdcbp Mcph1 Lyn Pafah1b1 Cep83 Dpysl2 Kif5c Riok2 F8a Nectin2 Bicdl1 Vps4b Rims1 Rhot2 Clnk Tuba1a Madd Tcirg1 Gpr15lg
Cep120 1700009N14Rik Map2k1 Tor1a Atp13a2 Lmnb2 Itga4 Ap1g1 Grp Ska3 Epcip Mrgprx2 Arhgef2 Numa1 Vamp8 Stxbp1 Fgr Kif13b Ighe Rab44 Tmem201 Il4 Kit Khdc3 Dtnbp1
Kif5a Rab3gap1 Syne1 Tanc2 Nup160 Mecp2

Gene list: GOBP_ESTABLISHMENT_OF_ORGANELLE_LOCALIZATION
establishment of organelle localization
Exact source: GO:0051656
